ZNF541 (zinc finger protein 541)
Homo sapiens, ChEA3, Enrichr query co-occurrence library

Content: the 300 genes that most often appear with the factor in gene lists submitted for enrichment analysis

Co-occurring genes (297):
TINAGL1 CXCL10 CACNA1A PLPPR3 HOOK1 AURKB CPA4 RGS18 VSIG2 CPAMD8 FCGBP FGFR1 LGALS12 PCDHB16 HOOK2 PCDHGA5 SHANK2 ABCB1 EGR1 CYP21A2 CHD6 PTP4A3 MRTFA OSER1 BHLHE40
TRPM2 LRIG1 ZBTB16 CELSR1 FOS HHAT NPTX2 CADPS2 DPYSL2 FBF1 YBX2 SERPINB8 NPR1 LHFPL3 RYR1 DLEC1 TNS1 NRN1 ADRB2 SGK3 FOSB PKN1 CA4 CASZ1 PRDM16
C3 LGALSL POLR2D S100G LMTK3 NEURL1 AHNAK2 NAPSA IL1B ELFN1 MMP25 PMEL ABCC3 ZIC2 SMIM29 AHNAK COL5A1 SEMA6B NGFR TENT5C PRDM8 ABCC6 COMP XK EGR2
PPP1R1B MYH7 SPTBN4 FANCA ITM2C NPPC CUX2 MUC5B SLC6A2 DLGAP2 NPRL3 AKR1C3 IGFBP2 VCAM1 MLF2 SLC8A2 EOMES RASD1 NGEF PTGS2 NR5A1 PAEP CDKN1A NCOA3 LRP1B
VWF ZNF423 BCL3 DUSP5 GDF15 SLITRK5 S100A9 PDK4 CILP2 COLEC11 MOCOS FZD9 HSPB1 ITGAL VIPR1 COL18A1 OBSCN LTBP3 IL7R ZNF469 NCOR2 NRXN2 HMCN1 FMO4 DPP4
PXDN NANOS2 VIPR2 F3 LCN2 FBLN2 ATP1A3 SOAT2 PCDH1 CDKN2A KCNQ1 ZFHX3 TNXB FBN2 FAM178B MAL2 GATA3 C5AR1 H19 HYAL1 LTF REEP6 DNAH8 SECTM1 CACNA1B
PLA2G4A INHBB ATP2A3 CCL2 PCDH8 SLC15A3 IFIT3 SERPINE1 PTPRN2 FAM3B MMEL1 SOD3 SCUBE2 TENM2 FADS1 ADTRP GFI1 PTPRS KIF12 IL12RB2 MYH7B CEBPA CRLF1 IRX3 COL5A3
KCNH4 LAMA2 ABTB3 MYB COL1A1 C1QTNF1 CBLN2 INSRR PSMA7 FAT4 GRHL3 CXXC1 CYP1A1 C1D FBP1 RORB SH3TC1 SYNE3 THBS1 MAFB LCK ADGRD1 FLT3 KLF2 CES1
GNG7 DUSP6 EGR3 ZNF536 DDR2 KIF26B ATF3 CAVIN3 PRSS35 HIC1 PTGER4 EPPK1 ADAMTS1 PI16 KALRN IGFBP4 IL21R SBNO2 CDH19 MAEL KANK4 GPAT3 NLRP6 TTYH1 SORL1
SRCIN1 FAT2 TDRD9 NRTN RGS1 GRB14 RTN4RL2 MAN1C1 TENM4 TNNT1 CNTN5 EGFL6 MAT1A RGS11 PHACTR3 CPNE5 DUSP29 CUBN DUSP15 CLDN11 DPP6 TRIM54 MLXIPL CAPN12 ABCA13
AOC3 DACT1 BARX1 ZDHHC11 PHYHIP HOXC13 CCDC80 BFSP1 SLC24A3 HECA MMP9 ADH7 PODN SORCS2 CD36 HOXA10 ALPK3 HIF3A IRS2 MYO5C TAF7L RYR2 NELL2 NOL3 HSH2D
COL9A3 BMP7 ESPN SDK1 SPON2 DTX1 C1S KCNC3 SFRP1 LDHD COXFA4L2 IGFBP3 TBX21 IRX1 FOXH1 HOXC4 COL6A3 ARHGAP22 CD34 PREX1 ENTPD2 BDNF
